Hoplocoryphella grandis: curated Gene Ontology annotations
Source: UniProt-GOA
Evidence codes: ISS sequence or structural similarity

extracellular region (cellular component, GO:0005576)
- P86656 (Periviscerokinin-2): located in, ISS
- P86655 (Periviscerokinin-1): located in, ISS
